actin filament bundle retrograde transport
Nakaseomyces glabratus CBS 138, Gene Ontology annotations

A process of actin filament bundle distribution that results in the arrangement of actin filament bundles from the periphery toward the interior of the cell.

Identifier: GO:0061573
Parent terms: is a actin filament bundle distribution
Aspect: biological process
Evidence codes: IEA electronic annotation

Genes annotated directly (1):
- CAGL0F00671g: acts upstream of or within, IEA
